# Lung V2 (HLCA)-ann Finest level-Lymphatic EC Proliferating

Organism: Homo sapiens
Source: Enrichr library Azimuth 2023
Set type: marker genes of a cell type
Resource: https://azimuth.hubmapconsortium.org/

Genes (9):
- ARPC1A (actin related protein 2/3 complex subunit 1A)
- COX20 (cytochrome c oxidase assembly factor COX20)
- ECSCR (endothelial cell surface expressed chemotaxis and apoptosis regulator)
- EID1 (EP300 interacting inhibitor of differentiation 1)
- HMGN1 (high mobility group nucleosome binding domain 1)
- HMGN2 (high mobility group nucleosomal binding domain 2)
- LSM2 (LSM2 homolog, U6 small nuclear RNA and mRNA degradation associated)
- MARCKS (myristoylated alanine rich protein kinase C substrate)
- TUBB (tubulin beta class I)
